# mitochondrial complex V (ATP synthase) deficiency nuclear type 1

Organism: Rattus norvegicus
Source: Rat Genome Database disease ontology annotations
Evidence codes: ISO sequence orthology

A mitochondrial complex V (ATP synthase) deficiency that has material basis in mutation in the ATPAF2 gene on chromosome 17p11.

Genes annotated directly (1):
- Atpaf2 (ATP synthase mitochondrial F1 complex assembly factor 2): ISO from OMIM; ISO from ClinVar PMID:16199547

Identifier: DOID:0050768
Synonyms: ATPAF2-related condition; MC5DN1; mitochondrial complex V (ATP synthase) deficiency, ATPAF2 type
Parent terms: is a mitochondrial complex V (ATP synthase) deficiency
